Organism: Homo sapiens
Source: Enrichr library Rummagene signatures
Set type: gene sets mined from supplementary tables of open-access papers
Resource: https://rummagene.com/

Labelled down (10):
ALDH3A2, ARHGAP5, CDK17, IL17RD, LHFPL2, LYPLA1, NOX4, RER1, TMEM39B, UNC13D

Gene set: PMC9296062-Table 1.XLSX-down Test Vs Control-Unnamed 14
Study: PMC9296062
